mitochondrial complex IV deficiency nuclear type 6
Drosophila melanogaster, Alliance of Genome Resources disease annotations

A COX deficiency, infantile mitochondrial myopathy that has material basis in compound heterozygous mutation in the COX15 gene on chromosome 10q24.

Identifier: DOID:0080358
Synonyms: CEMCOX2; COX15-RELATED CONDITION; fatal infantile cardioencephalomyopathy due to cytochrome c oxidase deficiency 2; MC4DN6
Parent terms: is a COX deficiency, infantile mitochondrial myopathy; is a autosomal recessive disease
Evidence codes: IEA electronic annotation

Associated genes (1):
- CG3803 (uncharacterized protein): implicated via orthology, IEA based on COX15 (Hsa), COX15 (Sce)
